# positive regulation of glycogen biosynthetic process

Organism: Macaca mulatta
Source: Gene Ontology annotations
Aspect: biological process
Evidence codes: IBA biological aspect of ancestor; IEA electronic annotation

Any process that activates or increases the frequency, rate or extent of the chemical reactions and pathways resulting in the formation of glycogen.

Genes annotated directly (1):
- EPM2AIP1 (EPM2A interacting protein 1): involved in, IBA

Genes annotated directly: involved in, IEA (11):
- AKT2 (AKT serine/threonine kinase 2)
- DYRK2 (dual specificity tyrosine phosphorylation regulated kinase 2)
- PTH (parathyroid hormone)
- IRS1 (insulin receptor substrate 1)
- IRS2 (insulin receptor substrate 2)
- INS (insulin)
- PPP1CA (protein phosphatase 1 catalytic subunit alpha)
- AKT1 (AKT serine/threonine kinase 1)
- INSR (insulin receptor)
- GCK (glucokinase)
- IGF1 (insulin like growth factor 1)

Identifier: GO:0045725
Synonyms: positive regulation of glycogen anabolism; positive regulation of glycogen biosynthesis; positive regulation of glycogen formation; positive regulation of glycogen synthesis; up regulation of glycogen biosynthetic process; up-regulation of glycogen biosynthetic process
Parent terms: is a regulation of glycogen biosynthetic process; is a positive regulation of macromolecule biosynthetic process; is a positive regulation of glycogen metabolic process
Regulates: positively regulates glycogen biosynthetic process
